Organism: Xenopus tropicalis
Source: Gene Ontology annotations
Aspect: cellular component
Evidence codes: IBA biological aspect of ancestor; IEA electronic annotation

Genes annotated directly (1):
- baz1b (bromodomain adjacent to zinc finger domain 1B): part of, IEA; IBA

GO term: WICH complex
An ISWI complex that contains an ATPase subunit of the ISWI family (specifically SNF2H in mammals, which contain two ISWI homologs) and WSTF (Williams Syndrome Transcription Factor). WICH plays roles in regulation of RNAP I and III transcription and in DNA replication and repair.
Identifier: GO:0090535
Parent terms: is a ISWI-type complex
